Compound: SRC Inhibitor 1
Species: Homo sapiens
Database: DSigDB
Evidence: kinase inhibitor profiling, MRC panel

Targets (5):
- CHEK2 (checkpoint kinase 2): 11.0% of control activity at 1.00uM; 2.0% of control activity at 10.00uM
- CSK (C-terminal Src kinase): 12.0% of control activity at 1.00uM; 2.0% of control activity at 10.00uM
- LCK (LCK proto-oncogene, Src family tyrosine kinase): 11.0% of control activity at 1.00uM; 4.0% of control activity at 10.00uM
- SRC (SRC proto-oncogene, non-receptor tyrosine kinase): 12.0% of control activity at 1.00uM; 2.0% of control activity at 10.00uM
- YES1 (YES proto-oncogene 1, Src family tyrosine kinase): 5.0% of control activity at 1.00uM; 1.0% of control activity at 10.00uM
